fermentative growth: decreased (maltose)
Saccharomyces cerevisiae S288C, Saccharomyces Genome Database phenotype annotations

Parent terms: is a fermentative growth: decreased

Genes whose perturbation gives this phenotype (1):
- BCY1 (cAMP-dependent protein kinase regulatory subunit BCY1): unspecified, heterozygous diploid PMID:16597929
